Cardiac progenitor differentiation
Homo sapiens, Harmonizome dataset WikiPathways Pathways 2024

Link: https://www.wikipathways.org/pathways/WP2406.html
Set type: pathway
Association: protein-pathway associations from curated pathways
Measurement: association by literature curation

Genes (53):
THY1, ISL1, TNNI3, INHBA, FOXA2, IGF2, IRX4, MESP2, INS, MIXL1, CXCR4, LIN28A, NCAM1, ROR2, NANOG, MEF2C, ACTC1, BMP1, TBX20, PDGFRA, SIRPA, MYL2, PAX6, TGFB1, SCN5A,
TNNT2, MYH6, GSK3B, GATA4, MAPK14, TBX5, BMP4, ZFP42, IGF1, POU5F1, DKK1, SOX17, NKX2-5, LIN28B, NOTCH1, FGF2, MESP1, TBXT, WNT3A, SOX1, NRG1, SOX2, KIT, NODAL, KDR,
MYLK3, ANPEP, NOG
